Organism: Homo sapiens
Source: Harmonizome dataset GTEx Tissue-Specific Aging Signatures
Set type: tissue sample
Association: gene-tissue sample associations by differential expression of gene across tissue samples
Measurement: gene expression by RNA-seq

Increased expression (250):
CAPN8, PCDHB15, ZBTB11, GPR4, MBNL2, ZMAT3, GJA1, SIX3, SIX4, LDHA, RPL22L1, BBC3, BCAR1, RRN3, PVT1, GUCA1B, HBA2, CLDN2, CLDN1, SLC25A16, MAP1LC3B, PTPRH, TSSC2, UBAP1, IL15RA,
CHORDC1, TXLNG, CPNE7, VPS4A, SHC3, BNIP3, GNL2, TMEM120B, TNIP2, PGAP1, ZNF189, ARHGEF12, TNFAIP1, BIRC3, ATF6, ASCC3, TMEM70, ARRDC4, FTCD, BACH2, CSNK1E, MRM1, KSR1, GFAP, PGAM5,
CPNE8, SERPINE1, HYAL2, RNPS1, MRPL50, SBDSP1, COLGALT1, CLSTN2, DCUN1D4, DCUN1D2, CSMD2, PLCH2, CRP, GSEC, GAS5-AS1, LINGO4, CLDN12, TSTD2, RLIM, ATCAY, CEBPZOS, CYP4F3, PPP2R2D, RASD1, ZBTB25,
ZBTB21, RPF2, PDE4D, CEMIP2, RIOX2, GPAA1P2, LINC02212, MIR4453HG, SLC71A3P, MIR34AHG, H4C8, RPSA2, H2BC15, TMEM267, PGGHG, MARCHF1, SINHCAF, RO60, METTL8, TOX3, RNF24, PRR16, CREB3L1, SEMA3E, TRMT5,
C1QL3, SLCO4A1, RPH3AL, POGLUT1, MAK16, S1PR1, TMEM236, FOSL2, TOX, GABARAPL1, APOLD1, TMEM116, PIM2, PNPLA8, PM20D2, BNIP3P1, GTF2E2, MIR7-3HG, ZNF121, PPP1CB, C5, POLD3, ATP2B2, CDKN2A, CHMP1B2P,
MPV17, HSD17B13, LINC00963, GCH1, WDR43, POLR3E, CNTNAP1, RPS6KB1, ARPP19, LINC00294, TNFRSF10A, CSRNP2, IFITM5, CUZD1, CEBPB, CEBPG, MIR217HG, ZMYND10, CEACAM19, GNG4, LRP5L, MORC4, PHC2, GGPS1, GULP1,
LDLR, ARHGAP26, SEH1L, PHLDA3, TTLL12, COMP, PVR, TPD52L2, SLC35F2, GPR150, SLC7A1, DAGLB, CPLX2, BCL6, PITPNC1, CNR1, BCLAF1, FOXN2, PDK1, GCNT3, CRCP, PPAT, SKIL, PTGES2-DT, GADD45B,
PMAIP1, TPCN1, LSMEM1, YWHAG, YWHAH, PNO1, BTG3, LINC01320, BHLHE40-AS1, SLC38A1, HSPA4L, B3GAT1, WDR75, MDM2, ATP1A3, PRDM1, GAD1, POFUT4, TRIB3, TRIB1, SLC38A4, FLOT2, FLOT1, MAST2, SETD7,
MAP3K5, PFKFB3, TUBG1, TUBG2, BMP5, MCU, GCC2, PLK3, CDKN1A, LEMD2, RNF6, HBB, SLC44A5, FST, HYPK, TUFT1, B3GNT3, RRP12, GRM4, MAFF, TNFRSF10B, TNFRSF10C, ZC3H8, CDC42SE1, PUS1,
PEX11A, SLITRK2, JPH1, SLC9B2, TXNL4B, TPM3P9, PRPF4, WDR77, APOL6, LIMK2, PLEKHH3, CEBPD, LINC01106, XPO5, SLC25A28, SLC25A25, VIPR2, RUSC1-AS1, TRAF3IP2-AS1, ZNF165, RIOK1, LINC-PINT, PPP1R3B, FRMPD3, WDR74

Decreased expression (250):
SSPOP CD34 CBLN1 PALMD IGF2 MPEG1 ASF1B FGD5 SEMA6A SEMA3F-AS1 KLHL33 ENPEP TRIM36 SPSB4 SPINK5 BTD EPS8L1 CHADL NCALD GJA4 CD300LG LIPE FRAS1 LBHD1 SSC4D
ANOS1 ARHGDIG SCARA5 SORT1 SF3B3 MBNL3 CADPS TATDN2P2 CILP SOX13 RSPO3 FABP5 ARHGAP11B MYOM2 TRAM2 SEMA5A SEMA5B FGFR2 FGFR4 TRPV3 TRPV4 SNPH BUB1B MPPE1 SIGLEC1
TRIL TNNT3 LAMC1 TRPC6 SH2D6 FCGBP GLCE FREM1 FREM2 GPIHBP1 GJB2 LRRC56 FFAR4 CALN1 FSCN1 LINC02202 GGTA1 CIP2A CES4A SFTPA2 FAM167A-AS1 CAPN5 CAPN6 SCN4B FMO1
ASPNAT KLHDC7A ANO3 ASB9 SGO2 KNL1 LINC01625 LINC02015 LINC01979 LINC01978 MTATP8P1 MTCO1P12 CFAP90 LINC01963 TAFA2 TMEM273 TMEM266 STUM FAAP24 MYPN SPATA20 MAGIX SEMA3G CFTR CFAP46
TSPO FAM171A1 CDK1 MTMR4 TMEM18 CATSPERG GLYCTK TNFRSF19 GGT1 RRAGD ST3GAL5 GINS2 LAMA4 LAMA3 FRMD4A SPC24 MVB12A SYT15 RNF186 CDKL5 MYO18A MSH2 SRPX MPPED2 C6
TMEM92 TMEM74 TSPAN33 SYNC CEBPA NAALADL2 ASTN1 STK38L CDHR3 KLF8 KLRG1 CAMK2G TROAP MPND ENTPD3 BAHCC1 APLNR ARHGAP20 FCN1 TSPAN18 SNHG18 GNG7 KRT13 KRT17 SKAP1
NCAPG2 KRT4 KRT5 CITED2 LRRC43 PEG10 SHISA4 SORCS2 SORCS1 BLOC1S1 FLRT2 CDH23 SPRR3 TPSAB1 MNDA NBPF26 TMEM258 MRGPRF MAGEH1 SYT9 TMEM164 TRAPPC6A STARD4-AS1 FUOM MS4A2
KRT6B SFRP5 SFRP2 TRAPPC8 LRRC17 MAML3 ARHGEF37 TPPP3 LRRC7 KIFC1 TSPYL5 GNS ART3 CDO1 ETFB SUMF1 MPP1 NBEAL2 RXRG CENPU CENPF CENPK SNAI3 FXYD2 APCDD1
STK32A LYPD6 GPD1 CAND2 CHD4 MYL6B SMO SARS2 SUSD5 KIF22 KIF23 SHE LRRIQ1 S100A1 S100A4 TPX2 MRO CAPG MAP4K2 SELENBP1 KIF15 LCP1 RPL23AP64 MT1L STARD13
TST SCPEP1 AOC3 GPER1 SPECC1 LPAR5 FZD4 TRIM29 GPAM LAMP1 TRAM1L1 SCTR FLNC TCN2 CDC20 ANXA9 CASR SDSL TOMM7 GLMP FAM117A CELSR2 TMEM45A CHAF1A CDON

Set: GTEx Pancreas 20-29 vs 70-79
aging signature described by "GTEx [Tissue] [Background Age] vs [Sample Age]" (Genotype Tissue Expression)
